SYNCRIP (Homo sapiens): relations recorded in curated interaction databases (part 1 of 2)

SYNCRIP interacts with A1CF (BioGRID/HPRD) [PMID 11134005, 11352648]; AAR2 (BioGRID) [PMID 28515276]; ABCA7 (IntAct/BioGRID) [PMID 26496610]; ACAD9 (BioGRID) [PMID 32877691]; ACTB (BioGRID) [PMID 35831314]; ACTN4 (BioGRID) [PMID 35831314]; ADAR (IntAct) [PMID 22810585]; ADARB1 (BioGRID) [PMID 32433965]; AGO1 (IntAct/BioGRID) [PMID 17932509]; AGO2 (BioGRID) [PMID 35831314]; AGR2 (BioGRID) [PMID 30575818]; AHCY (IntAct) [PMID 28877994]; AIFM1 (BioGRID) [PMID 29395067]; AKIRIN2 (HPRD) [PMID 16189514]; ALG13 (BioGRID) [PMID 29395067]; ANGEL2 (IntAct/BioGRID) [PMID 28514442, 29395067, 33961781]; ANKRD11 (IntAct/BioGRID) [PMID 26496610]; ANKRD28 (BioGRID) [PMID 29395067]; ANLN (BioGRID) [PMID 31586073]; ANXA2 (BioGRID) [PMID 35831314]; APBB2 (BioGRID) [PMID 26496610]; APEX1 (IntAct) [PMID 20808282]; APOBEC1 (BioGRID) [PMID 11352648]; APOBEC3D (IntAct/BioGRID) [PMID 28514442, 33961781]; APP (BioGRID) [PMID 21244100, 21832049].
SYNCRIP interacts with APTX (IntAct/BioGRID) [PMID 26496610]; ARHGAP24 (BioGRID) [PMID 36168627]; ARHGAP32 (IntAct/BioGRID) [PMID 26496610]; ARIH2 (BioGRID) [PMID 31253590]; ATF1 (BioGRID) [PMID 25192599, 29884807, 35271311]; ATN1 (IntAct) [PMID 32814053]; ATXN2 (BioGRID) [PMID 29395067, 35831314]; AURKB (BioGRID) [PMID 31586073]; BAD (IntAct/BioGRID) [PMID 26496610]; BAG1 (BioGRID) [PMID 34428256]; BAG2 (IntAct) [PMID 18457437]; BAP1 (BioGRID) [PMID 35446349]; BASP1 (BioGRID) [PMID 35831314]; BIN3 (IntAct/BioGRID) [PMID 26496610]; BIRC3 (BioGRID) [PMID 30948266]; BLMH (IntAct/BioGRID) [PMID 26496610]; BLTP3A (IntAct/BioGRID) [PMID 26496610]; BMI1 (IntAct) [PMID 34316702]; BMP4 (BioGRID) [PMID 27684187]; BRCA1 (BioGRID) [PMID 26831064]; BRD4 (BioGRID) [PMID 31239290]; BRD7 (BioGRID) [PMID 30940648]; BTF3 (BioGRID) [PMID 33644029]; BTRC (BioGRID) [PMID 36199071]; BYSL (BioGRID) [PMID 29395067].
SYNCRIP interacts with C2CD5 (IntAct/BioGRID) [PMID 26496610]; CAND1 (IntAct/BioGRID) [PMID 21145461]; CAP1 (BioGRID) [PMID 35831314]; CAPN1 (BioGRID) [PMID 26344197, 35831314]; CAPRIN1 (BioGRID) [PMID 29395067]; CAPZB (BioGRID) [PMID 35271311]; CASP6 (IntAct) [PMID 32814053]; CCDC137 (IntAct/BioGRID) [PMID 28514442]; CCDC59 (IntAct/BioGRID) [PMID 28514442]; CCDC6 (BioGRID) [PMID 26496610]; CCDC8 (BioGRID) [PMID 24711643]; CCNF (BioGRID) [PMID 36114006]; CD274 (BioGRID) [PMID 32941674]; CD4 (HPRD) [PMID 11113139]; CD81 (BioGRID) [PMID 23463506]; CDK2 (IntAct/BioGRID) [PMID 26496610]; CDK9 (BioGRID) [PMID 17643375, 26209609]; CEBPZ (IntAct/BioGRID) [PMID 26496610]; CELF1 (BioGRID) [PMID 29395067]; CENPV (IntAct/BioGRID) [PMID 26496610]; CEP135 (IntAct) [PMID 35709258]; CEP55 (IntAct/BioGRID) [PMID 26496610]; CEP63 (IntAct) [PMID 35709258]; CFAP418 (IntAct) [PMID 36233334]; CFTR (IntAct) [PMID 29924966, 36012204].
SYNCRIP interacts with CHD3 (BioGRID) [PMID 28977666]; CHD4 (BioGRID) [PMID 28977666]; CHEK2 (IntAct/BioGRID) [PMID 23178491]; CHMP4B (BioGRID) [PMID 31586073]; CHMP4C (BioGRID) [PMID 31586073]; CIC (BioGRID) [PMID 29844126]; CIP2A (BioGRID) [PMID 34145035]; CIT (BioGRID) [PMID 31586073]; CLNS1A (BioGRID) [PMID 35271311]; CMTR1 (BioGRID) [PMID 30320910]; CMYA5 (IntAct) [PMID 19343720]; CNBP (IntAct/BioGRID) [PMID 17353931]; CNDP2 (BioGRID) [PMID 35831314]; COPS5 (IntAct/BioGRID) [PMID 21145461]; COPS6 (IntAct/BioGRID) [PMID 21145461]; COX5A (IntAct/BioGRID) [PMID 26496610]; CPEB1 (IntAct/BioGRID) [PMID 35140242]; CPEB4 (BioGRID) [PMID 29395067]; CPSF6 (BioGRID) [PMID 35271311]; CRY1 (IntAct/BioGRID) [PMID 26496610]; CRYAA (IntAct) [PMID 32814053]; CSDE1 (BioGRID/HPRD) [PMID 11051545, 29395067, 35831314]; CSF2 (BioGRID) [PMID 12565831]; CTBP1 (IntAct) [PMID 31041561]; CTCF (IntAct/BioGRID) [PMID 34591612].
SYNCRIP interacts with CTNNB1 (BioGRID) [PMID 27684187]; CTPS2 (HPRD) [PMID 16189514]; CTTN (IntAct/BioGRID) [PMID 26496610, 28877994]; CUL1 (IntAct/BioGRID) [PMID 21145461]; CUL2 (IntAct/BioGRID) [PMID 21145461]; CUL3 (IntAct/BioGRID) [PMID 21145461, 35563538, 35831314]; CUL4B (IntAct/BioGRID) [PMID 21145461]; CUL5 (IntAct/BioGRID) [PMID 21145461, 35831314]; CUL7 (BioGRID) [PMID 24711643]; CUTC (HPRD) [PMID 16189514]; CYLD (BioGRID) [PMID 27591049]; DAP3 (BioGRID) [PMID 29395067]; DARS1 (BioGRID) [PMID 35831314]; DAZL (BioGRID) [PMID 29395067]; DCAF4 (BioGRID) [PMID 37689310]; DCUN1D1 (IntAct/BioGRID) [PMID 21145461]; DDRGK1 (BioGRID) [PMID 32807901]; DDX17 (BioGRID) [PMID 26344197]; DDX20 (BioGRID) [PMID 29395067]; DDX21 (IntAct/BioGRID) [PMID 28514442, 33961781, 35271311]; DDX24 (IntAct/BioGRID) [PMID 26496610]; DDX27 (IntAct/BioGRID) [PMID 28514442, 33961781]; DDX3X (BioGRID) [PMID 22939629, 26344197, 29395067, 34445801]; DDX41 (IntAct) [PMID 25920683]; DDX42 (BioGRID) [PMID 22939629].
SYNCRIP interacts with DDX5 (BioGRID) [PMID 22939629, 26344197]; DDX54 (IntAct/BioGRID) [PMID 28514442, 33961781]; DDX6 (BioGRID) [PMID 35271311, 35831314]; DHX15 (BioGRID) [PMID 22939629, 26344197]; DHX36 (BioGRID) [PMID 33961781, 35831314]; DHX57 (BioGRID) [PMID 29395067]; DHX9 (BioGRID) [PMID 35271311, 35831314]; DICER1 (IntAct/BioGRID) [PMID 21858095, 26496610]; DISC1 (IntAct/BioGRID) [PMID 29961565]; DKC1 (IntAct/BioGRID) [PMID 26496610]; DLAT (BioGRID) [PMID 22939629]; DNAJA4 (IntAct/BioGRID) [PMID 26496610]; DNAJC8 (BioGRID) [PMID 33957083]; DOT1L (BioGRID) [PMID 20431927]; DR1 (IntAct) [PMID 32814053]; DUSP1 (IntAct/BioGRID) [PMID 31980649]; DUSP11 (IntAct/BioGRID) [PMID 28514442, 33961781]; DUSP14 (BioGRID) [PMID 28675297]; DUX4 (BioGRID) [PMID 26816005]; DYNC1H1 (IntAct/BioGRID) [PMID 26496610, 32814053]; EBNA1BP2 (IntAct/BioGRID) [PMID 26496610]; ECHS1 (IntAct/BioGRID) [PMID 26496610]; ECT2 (BioGRID) [PMID 31586073]; EED (BioGRID) [PMID 24457600]; EEF1A1 (IntAct) [PMID 20808282].
SYNCRIP interacts with EEF2 (IntAct) [PMID 20808282]; EFTUD2 (BioGRID) [PMID 28515276]; EIF2B1 (IntAct/BioGRID) [PMID 26496610]; EIF2S3 (IntAct) [PMID 32814053]; EIF4ENIF1 (BioGRID) [PMID 29395067]; EIF4H (BioGRID) [PMID 22939629]; ELAVL1 (BioGRID) [PMID 29395067, 35831314]; ELAVL2 (IntAct/BioGRID) [PMID 28514442, 33961781]; ELAVL4 (IntAct/BioGRID) [PMID 28514442, 33961781]; ELMO3 (IntAct/BioGRID) [PMID 26496610]; EP300 (IntAct) [PMID 20808282]; EPB41L2 (BioGRID) [PMID 35831314]; EPRS1 (BIND/IntAct/DIP/BioGRID/HPRD) [PMID 15479637, 21220307, 22386318, 35831314]; ESR1 (IntAct/BioGRID) [PMID 20348541, 21182205, 26487511]; EWSR1 (BioGRID) [PMID 24981860]; EZH2 (BioGRID) [PMID 36517590]; FAF1 (BioGRID) [PMID 28443643]; FAM120A (IntAct/BioGRID) [PMID 26496610, 28514442, 29395067, 33961781]; FAM120C (BioGRID) [PMID 29395067]; FAM20C (BioGRID) [PMID 32149426]; FANCD2 (BioGRID) [PMID 31180492]; FBH1 (IntAct/BioGRID) [PMID 26496610]; FBL (BioGRID) [PMID 34079125]; FBP1 (BioGRID) [PMID 32041737]; FBXO6 (BioGRID) [PMID 22268729].
SYNCRIP interacts with FBXW11 (BioGRID) [PMID 25900982]; FBXW7 (BioGRID) [PMID 33658012]; FKBP1A (IntAct) [PMID 32814053]; FKBP3 (BioGRID) [PMID 22863883]; FMR1 (IntAct/BioGRID) [PMID 29395067, 32525608]; FN1 (IntAct/BioGRID) [PMID 19738201]; FNDC3A (IntAct/BioGRID) [PMID 26496610]; FUBP3 (BioGRID) [PMID 29395067]; FUS (BioGRID) [PMID 25192599, 29884807, 35271311]; FZR1 (BioGRID) [PMID 33306668]; G3BP1 (BioGRID) [PMID 26777405]; G3BP2 (BioGRID) [PMID 29395067]; GAA (BioGRID) [PMID 22939629]; GABARAP (IntAct) [PMID 20562859]; GABARAPL1 (IntAct) [PMID 20562859]; GABARAPL2 (IntAct) [PMID 20562859]; GAPDH (BIND/BioGRID) [PMID 15479637, 35831314]; GAPDHS (BioGRID) [PMID 33961781]; GAR1 (IntAct/BioGRID) [PMID 28514442]; GCFC2 (IntAct/BioGRID) [PMID 26496610]; GEMIN4 (BioGRID) [PMID 29395067]; GGA2 (HPRD) [PMID 16189514]; GLDC (BioGRID) [PMID 34244482]; GNA13 (BioGRID) [PMID 33961781]; GOLGA3 (IntAct/BioGRID) [PMID 26496610].
SYNCRIP interacts with GPC1 (BioGRID) [PMID 27576135]; GRAMD4 (BioGRID) [PMID 34841685]; GRB2 (BioGRID) [PMID 9341187]; GRIA1 (BioGRID) [PMID 20131911]; GRIA4 (BioGRID) [PMID 20131911]; GRSF1 (BioGRID) [PMID 29395067, 32877691]; GSPT1 (BioGRID) [PMID 35271311]; GTF2B (IntAct) [PMID 32814053]; GTF2IRD1 (IntAct/BioGRID) [PMID 26496610]; H2AC4 (BioGRID) [PMID 27248496]; H2AC8 (BioGRID) [PMID 27248496]; H2AX (IntAct/BioGRID) [PMID 20000738]; H2BC3 (BioGRID) [PMID 27248496]; H4C1 (BioGRID) [PMID 27248496, 30804502]; H4C11 (BioGRID) [PMID 27248496, 30804502]; H4C12 (BioGRID) [PMID 27248496, 30804502]; H4C13 (BioGRID) [PMID 27248496, 30804502]; H4C14 (BioGRID) [PMID 27248496, 30804502]; H4C15 (BioGRID) [PMID 27248496, 30804502]; H4C16 (BioGRID) [PMID 27248496, 30804502]; H4C2 (BioGRID) [PMID 27248496, 30804502]; H4C3 (BioGRID) [PMID 27248496, 30804502]; H4C4 (BioGRID) [PMID 27248496, 30804502]; H4C5 (BioGRID) [PMID 27248496, 30804502]; H4C6 (BioGRID) [PMID 27248496, 30804502].
SYNCRIP interacts with H4C8 (BioGRID) [PMID 27248496, 30804502]; H4C9 (BioGRID) [PMID 27248496, 30804502]; HABP4 (IntAct/BioGRID) [PMID 19523114]; HARS1 (BioGRID) [PMID 35831314]; HBA1 (IntAct/BioGRID) [PMID 26496610]; HBA2 (IntAct/BioGRID) [PMID 26496610]; HBP1 (BioGRID) [PMID 29911972]; HDAC2 (BioGRID) [PMID 30737378]; HDAC4 (BioGRID) [PMID 27684187]; HDAC6 (BioGRID) [PMID 35676659]; HDLBP (IntAct/BioGRID) [PMID 28514442]; HEXA (IntAct/BioGRID) [PMID 26496610]; HEXIM1 (BioGRID) [PMID 29845934]; HIP1 (IntAct) [PMID 32814053]; HLA-B (IntAct) [PMID 17353931]; HMGA1 (IntAct/BioGRID) [PMID 18850631]; HMGA2 (BioGRID) [PMID 18850631]; HMGXB4 (IntAct/BioGRID) [PMID 26496610]; HNRNPA0 (BioGRID) [PMID 22939629]; HNRNPA1 (IntAct/BioGRID) [PMID 17643375, 22446626, 22939629, 26496610, 34079125, 35831314]; HNRNPA2B1 (BioGRID) [PMID 35271311, 35831314]; HNRNPA3 (BioGRID) [PMID 22939629]; HNRNPAB (IntAct/BioGRID) [PMID 26496610, 35831314]; HNRNPC (BioGRID) [PMID 33961781, 35271311]; HNRNPD (IntAct/BioGRID/HPRD) [PMID 11051545, 12674497, 26318153, 26496610, 35271311, 35831314].
SYNCRIP interacts with HNRNPDL (BioGRID) [PMID 35831314]; HNRNPH1 (BioGRID) [PMID 17643375, 26760575, 35271311]; HNRNPH2 (IntAct/BioGRID) [PMID 26496610]; HNRNPK (IntAct/BioGRID) [PMID 22365833, 22939629]; HNRNPL (BioGRID) [PMID 26344197, 35271311, 35831314]; HNRNPM (BioGRID) [PMID 22939629, 35831314]; HNRNPR (IntAct/BioGRID) [PMID 20808282, 22939629, 28514442, 29395067, 35831314]; HNRNPU (IntAct/BioGRID) [PMID 22365833, 22863883, 26344197, 26496610, 35831314]; HNRNPUL1 (IntAct/BioGRID) [PMID 26496610]; HNRNPUL2 (BioGRID) [PMID 33961781]; HRAS (BioGRID) [PMID 30442762]; HSF1 (BioGRID) [PMID 35831314]; HSP90AB1 (BioGRID) [PMID 35831314]; HSPA1A (IntAct/BioGRID) [PMID 20808282, 35831314]; HSPA1B (IntAct/BioGRID) [PMID 20808282, 35831314]; HSPA2 (IntAct) [PMID 32814053]; HSPA6 (BioGRID) [PMID 35831314]; HSPA7 (BioGRID) [PMID 35831314]; HSPA8 (BioGRID) [PMID 35831314]; HSPD1 (BioGRID) [PMID 35831314]; IARS1 (BioGRID) [PMID 22863883]; ICAM1 (BioGRID) [PMID 23463506]; ICE2 (IntAct/BioGRID) [PMID 26496610]; IFI16 (BioGRID) [PMID 31665637]; IGF2BP1 (IntAct/BioGRID) [PMID 19029303, 22939629, 29395067, 35271311].
SYNCRIP interacts with IGF2BP2 (BioGRID) [PMID 29395067]; IGF2BP3 (BioGRID) [PMID 29395067]; IGSF8 (BioGRID) [PMID 23463506]; IKBIP (BioGRID) [PMID 22939629]; IKBKE (IntAct) [PMID 17353931]; IKZF1 (BioGRID) [PMID 35583604]; IKZF3 (BioGRID) [PMID 35583604]; IL7R (BioGRID) [PMID 23151878]; ILF2 (IntAct/BioGRID) [PMID 20808282, 22939629, 33961781, 35831314]; ILF3 (IntAct/BioGRID) [PMID 20808282, 22939629, 29395067, 35271311, 35831314]; INSR (BioGRID/HPRD) [PMID 11994298]; INTS7 (IntAct/BioGRID) [PMID 26496610]; IPO4 (IntAct/BioGRID) [PMID 26496610]; IPO8 (BioGRID) [PMID 29395067]; IQGAP1 (BioGRID) [PMID 22863883]; ITFG1 (BioGRID) [PMID 25437307]; ITGA4 (BioGRID) [PMID 22623428]; JMJD6 (IntAct) [PMID 24498420]; JUN (IntAct) [PMID 25609649]; KARS1 (DIP) [PMID 21220307]; KCTD10 (BioGRID) [PMID 31280863]; KCTD9 (BioGRID) [PMID 36055981]; KHDRBS1 (IntAct/BioGRID) [PMID 26344197, 31413325]; KHDRBS2 (BioGRID) [PMID 17643375, 26344197]; KHDRBS3 (BioGRID) [PMID 26344197].
SYNCRIP interacts with KIF14 (BioGRID) [PMID 31586073]; KIF1C (IntAct) [PMID 36931259]; KIF20A (BioGRID) [PMID 31586073]; KIF21B (IntAct/BioGRID) [PMID 26496610]; KIF23 (BioGRID) [PMID 31586073]; KLF16 (IntAct/BioGRID) [PMID 26496610]; KLHL3 (HPRD) [PMID 10734137]; KLK6 (IntAct) [PMID 32814053]; KNOP1 (IntAct/BioGRID) [PMID 28514442]; KRAS (BioGRID) [PMID 27684187]; LAMP2 (IntAct) [PMID 32814053]; LARP1B (BioGRID) [PMID 29395067]; LARP4 (BioGRID) [PMID 29395067]; LARP4B (BioGRID) [PMID 29395067]; LARP7 (IntAct/BioGRID) [PMID 18281698, 29845934]; LEMD2 (IntAct/BioGRID) [PMID 26496610]; LETM1 (BioGRID) [PMID 22939629]; LGALS3BP (BioGRID) [PMID 22939629]; LGALS9 (BioGRID) [PMID 31995728]; LIN28A (IntAct) [PMID 34816099]; LOXL2 (BioGRID) [PMID 31409639]; LSM14A (BioGRID) [PMID 22939629, 29395067, 35271311]; LSM4 (BioGRID) [PMID 26344197]; LTV1 (BioGRID) [PMID 29395067]; LUC7L (BioGRID) [PMID 26344197].
SYNCRIP interacts with LUC7L2 (BioGRID) [PMID 26344197]; MAB21L2 (IntAct/BioGRID) [PMID 30833792]; MACF1 (IntAct/BioGRID) [PMID 26496610]; MAEL (BioGRID) [PMID 24189637]; MALSU1 (BioGRID) [PMID 33961781]; MAP1LC3A (IntAct) [PMID 20562859]; MAP1LC3B (IntAct) [PMID 20562859]; MAP1S (BioGRID) [PMID 22863883]; MAP3K4 (IntAct/BioGRID) [PMID 26496610]; MAPT (IntAct/BioGRID) [PMID 26269332, 26496610, 35063084]; MATR3 (BioGRID) [PMID 29511296, 29884807]; MCM2 (IntAct/BioGRID) [PMID 20808282, 25963833]; MCM3 (IntAct) [PMID 20808282]; MCM4 (IntAct) [PMID 20808282]; MCM5 (IntAct/BioGRID) [PMID 20808282, 25963833]; MCM6 (IntAct) [PMID 20808282]; MCM7 (IntAct) [PMID 20808282]; MDH2 (BioGRID) [PMID 32877691]; MECOM (BioGRID) [PMID 30462309]; MED13L (IntAct/BioGRID) [PMID 26496610]; MEPCE (BioGRID) [PMID 17643375, 29845934]; METAP2 (BioGRID) [PMID 35271311]; METTL13 (BioGRID) [PMID 26344197]; METTL14 (IntAct/BioGRID) [PMID 29507755]; METTL15 (BioGRID) [PMID 32877691].
SYNCRIP interacts with METTL17 (BioGRID) [PMID 32877691]; METTL3 (IntAct/BioGRID) [PMID 29507755]; MIR1-1 (BioGRID) [PMID 28431233]; MIR1-2 (BioGRID) [PMID 28431233]; MIR106A (BioGRID) [PMID 28431233]; MIR106B (BioGRID) [PMID 28431233]; MIR107 (BioGRID) [PMID 28431233]; MIR10B (BioGRID) [PMID 28431233]; MIR122 (BioGRID) [PMID 28431233]; MIR128-1 (BioGRID) [PMID 28431233]; MIR128-2 (BioGRID) [PMID 28431233]; MIR138-1 (BioGRID) [PMID 28431233]; MIR138-2 (BioGRID) [PMID 28431233]; MIR140 (BioGRID) [PMID 28431233]; MIR141 (BioGRID) [PMID 28431233]; MIR143 (BioGRID) [PMID 28431233]; MIR145 (BioGRID) [PMID 28431233]; MIR155 (BioGRID) [PMID 28431233]; MIR15A (BioGRID) [PMID 28431233]; MIR15B (BioGRID) [PMID 28431233]; MIR16-1 (BioGRID) [PMID 28431233]; MIR16-2 (BioGRID) [PMID 28431233]; MIR17 (BioGRID) [PMID 28431233]; MIR18A (BioGRID) [PMID 28431233]; MIR18B (BioGRID) [PMID 28431233].
SYNCRIP interacts with MIR199A1 (BioGRID) [PMID 28431233]; MIR199A2 (BioGRID) [PMID 28431233]; MIR19A (BioGRID) [PMID 28431233]; MIR19B1 (BioGRID) [PMID 28431233]; MIR19B2 (BioGRID) [PMID 28431233]; MIR200A (BioGRID) [PMID 28431233]; MIR200B (BioGRID) [PMID 28431233]; MIR200C (BioGRID) [PMID 28431233]; MIR205 (BioGRID) [PMID 28431233]; MIR206 (BioGRID) [PMID 28431233]; MIR20A (BioGRID) [PMID 28431233]; MIR20B (BioGRID) [PMID 28431233]; MIR21 (BioGRID) [PMID 28431233]; MIR214 (BioGRID) [PMID 28431233]; MIR221 (BioGRID) [PMID 28431233]; MIR222 (BioGRID) [PMID 28431233]; MIR25 (BioGRID) [PMID 28431233]; MIR29A (BioGRID) [PMID 28431233]; MIR29B1 (BioGRID) [PMID 28431233]; MIR29B2 (BioGRID) [PMID 28431233]; MIR29C (BioGRID) [PMID 28431233]; MIR31 (BioGRID) [PMID 28431233]; MIR34A (BioGRID) [PMID 28431233]; MIR34B (BioGRID) [PMID 28431233]; MIR34C (BioGRID) [PMID 28431233].
SYNCRIP interacts with MIR363 (BioGRID) [PMID 28431233]; MIR429 (BioGRID) [PMID 28431233]; MIR451A (BioGRID) [PMID 28431233]; MIR7-2 (BioGRID) [PMID 28431233]; MIR7-3 (BioGRID) [PMID 28431233]; MIR9-1 (BioGRID) [PMID 28431233]; MIR9-2 (BioGRID) [PMID 28431233]; MIR9-3 (BioGRID) [PMID 28431233]; MIR92A1 (BioGRID) [PMID 28431233]; MIR92A2 (BioGRID) [PMID 28431233]; MIR93 (BioGRID) [PMID 28431233]; MIR98 (BioGRID) [PMID 28431233]; MIRLET7A1 (BioGRID) [PMID 28431233]; MIRLET7A2 (BioGRID) [PMID 28431233]; MIRLET7A3 (BioGRID) [PMID 28431233]; MIRLET7B (BioGRID) [PMID 28431233]; MIRLET7C (BioGRID) [PMID 28431233]; MIRLET7D (BioGRID) [PMID 28431233]; MIRLET7E (BioGRID) [PMID 28431233]; MIRLET7F1 (BioGRID) [PMID 28431233]; MIRLET7F2 (BioGRID) [PMID 28431233]; MIRLET7G (BioGRID) [PMID 28431233]; MIRLET7I (BioGRID) [PMID 28431233]; MKI67 (IntAct/BioGRID) [PMID 26496610]; MKRN1 (BioGRID) [PMID 31640799].
SYNCRIP interacts with MKRN2 (BioGRID) [PMID 29395067]; MORF4L1 (IntAct/BioGRID) [PMID 20808282, 26344197]; MORF4L2 (IntAct/BioGRID) [PMID 20808282, 26344197]; MOSPD2 (IntAct) [PMID 29858488]; MOV10 (BioGRID) [PMID 29395067]; MRE11 (IntAct) [PMID 20808282]; MRPL30 (BioGRID) [PMID 33961781]; MRPL33 (IntAct/BioGRID) [PMID 26496610]; MRPL50 (IntAct/BioGRID) [PMID 26496610]; MRPL58 (BioGRID) [PMID 22939629]; MRPS24 (BioGRID) [PMID 33961781]; MRPS26 (BioGRID) [PMID 29395067, 32877691]; MRPS28 (BioGRID) [PMID 22939629]; MRPS34 (BioGRID) [PMID 29395067]; MRRF (BioGRID) [PMID 32877691]; MTA1 (IntAct/BioGRID) [PMID 26496610]; MTERF3 (BioGRID) [PMID 32877691]; MTIF3 (BioGRID) [PMID 32877691]; MTMR9 (HPRD) [PMID 16189514]; MTOR (IntAct/BioGRID) [PMID 26496610]; MTRES1 (BioGRID) [PMID 32877691]; MYC (BioGRID) [PMID 29467282, 35013218, 36424410]; MYCN (BioGRID) [PMID 35013218]; MYH1 (IntAct/BioGRID) [PMID 26496610]; MYL12A (BioGRID) [PMID 22939629].